Disease: Diffuse Mixed-Cell Lymphoma
Species: Homo sapiens
Database: DisGeNET, all sources
UMLS: C0079757
Class: Neoplastic Process

Score 0.3 or more (21):
BCL2 BCL6 BHMT CASP10 CBS CSF2 CSF3 CYP2E1 EPHX1 FPGS HLA-DRB1 IFNA2 MTHFR PRF1 SHMT1 TFRC TYMS RAD54L BCL10 CHEK2 RAD54B
